# cytoplasmic exosome (RNase complex)

Organism: Xenopus laevis
Source: Gene Ontology annotations
Aspect: cellular component
Evidence codes: ISS sequence or structural similarity

A ribonuclease complex that has 3-prime to 5-prime processive hydrolytic exoribonuclease activity producing 5-prime-phosphomonoesters. Participates in a multitude of cellular RNA processing and degradation events preventing nuclear export and/or translation of aberrant RNAs. Restricted to processing linear and circular single-stranded RNAs (ssRNA) only. RNAs with complex secondary structures may have to be unwound or pre-processed by co-factors prior to entering the complex, esp if the 3-prime end is structured.

Genes annotated directly (2):
- gtpbp1.S (GTP binding protein 1 S homeolog): part of, ISS
- dis3l.L (DIS3 like exosome 3'-5' exoribonuclease L homeolog): part of, ISS

Identifier: GO:0000177
Synonyms: cytoplasmic exosome (ribonuclease complex); cytoplasmic exosome multienzyme ribonuclease complex; prokaryotic exosome multienzyme ribonuclease complex
Parent terms: is a exosome (RNase complex); part of cytoplasm
